Disease: pyruvate dehydrogenase E3 deficiency
Species: Homo sapiens
Database: GenCC gene-disease validity submissions
Identifier: MONDO:0009529

Genes (1):
- DLD (dihydrolipoamide dehydrogenase): strong (autosomal recessive, Ambry Genetics); definitive (autosomal recessive, ClinGen) PMID:8506365 PMID:8968745; strong (autosomal recessive, Genomics England PanelApp); strong (autosomal recessive, Labcorp Genetics (formerly Invitae)) PMID:8968745 PMID:9298831; 5 more
